Organism: Rattus norvegicus
Source: miEAA, GO Annotations indirect mature

microRNAs (12):
- rno-let-7d-5p
- rno-miR-221-3p
- rno-miR-16-5p
- rno-let-7a-5p
- rno-miR-15b-5p
- rno-miR-34a-5p
- rno-miR-494-3p
- rno-miR-1-3p
- rno-miR-18a-5p
- rno-miR-222-3p
- rno-let-7e-5p
- rno-miR-29b-1-5p

microRNA set: negative regulation of epithelial cell apoptotic process (GO:1904036)
